Disease: Familial Thoracic Aortic Aneurysm 11
Species: Homo sapiens
Database: Rat Genome Database disease ontology annotations
Identifier: DOID:9005838
Synonyms: AAT11
Parent terms: is a thoracic aortic aneurysm
Evidence codes: IAGP association of genotype and phenotype

Genes annotated directly (1):
- FOXE3 (forkhead box E3): IAGP from OMIM
